# response to alkaline pH (GO:0010446)

Organism: Mus musculus
Source: miEAA, GO Annotations indirect mature

microRNAs (18):
mmu-miR-10a-5p mmu-miR-10b-5p mmu-miR-1192 mmu-miR-1195 mmu-miR-1199-5p mmu-miR-133a-3p mmu-miR-133b-3p mmu-miR-298-5p mmu-miR-3082-5p mmu-miR-3089-5p mmu-miR-339-5p mmu-miR-495-3p mmu-miR-5135 mmu-miR-665-3p mmu-miR-706 mmu-miR-709 mmu-miR-804 mmu-miR-9-5p
